negative regulation of translation
Candida albicans SC5314, Gene Ontology annotations

Any process that stops, prevents, or reduces the frequency, rate or extent of the chemical reactions and pathways resulting in the formation of proteins by the translation of mRNA or circRNA.

Identifier: GO:0017148
Synonyms: down regulation of protein biosynthetic process; down-regulation of protein biosynthetic process; downregulation of protein biosynthetic process; negative regulation of protein anabolism; negative regulation of protein biosynthesis; negative regulation of protein biosynthetic process
Parent terms: is a regulation of translation; is a negative regulation of gene expression; is a negative regulation of protein metabolic process
Regulates: negatively regulates translation
Child terms with annotated genes: negative regulation of translation in response to stress (4); negative regulation of translational elongation (1); negative regulation of translational initiation (5)
Aspect: biological process
Evidence codes: IBA biological aspect of ancestor; IEA electronic annotation

Genes annotated directly (1):
- CDC39 (CCR4-NOT core subunit): acts upstream of or within, IEA

Genes annotated directly: involved in, IBA (4):
- CAALFM_C101580WA (mitochondrial 54S ribosomal protein uL13m)
- CAALFM_C703840WA (CCR4-NOT core subunit)
- DHH1 (DExD/H-box ATP-dependent RNA helicase)
- RPL16A (60S ribosomal protein uL13)

Further genes annotated to more specific terms (6):
- ASC1 (40S ribosomal protein RACK1)
- DED1 (DEAD-box ATP-dependent RNA helicase)
- GCN1 (Gcn1p)
- GCN2 (serine/threonine-protein kinase)
- HOG1 (mitogen-activated protein kinase)
- RMS1 (ribosomal lysine N-methyltransferase)
